# GO0004985 opioid receptor activity

Organism: Homo sapiens
Source: miEAA, miRWalk GO mature

microRNAs (14):
hsa-miR-615-3p, hsa-miR-98-5p, hsa-miR-744-5p, hsa-let-7b-5p, hsa-miR-769-3p, hsa-miR-205-5p, hsa-miR-92a-3p, hsa-miR-1-3p, hsa-miR-7-5p, hsa-miR-505-3p, hsa-miR-877-5p, hsa-miR-92b-3p, hsa-miR-1296-5p, hsa-miR-24-3p
